GO term: uridine phosphorylase activity
Species: Homo sapiens
Database: Gene Ontology annotations
Description: Catalysis of the reaction: uridine + phosphate = uracil + alpha-D-ribose 1-phosphate.
Identifier: GO:0004850
Parent terms: is a pyrimidine-nucleoside phosphorylase activity
Aspect: molecular function
Evidence codes: IBA biological aspect of ancestor; IDA direct assay; IEA electronic annotation

Genes annotated directly (2):
- UPP2 (uridine phosphorylase 2): enables, IDA PMID:12849978; IDA (part of UMP catabolic process; has input uridine) PMID:12849978; IDA PMID:21855639; IEA; 1 more
- UPP1 (uridine phosphorylase 1): enables, IDA PMID:7488099; IEA; IBA
